Organism: Bos taurus
Source: Gene Ontology annotations
Aspect: biological process
Evidence codes: IEA electronic annotation

Genes annotated directly (1):
- HOXA1 (homeobox A1): involved in, IEA

GO term: optokinetic behavior
The behavior of an organism pertaining to movement of the eyes and of objects in the visual field, as in nystagmus.
Identifier: GO:0007634
Synonyms: optokinetic behaviour
Parent terms: is a visual behavior
